Organism: Mus musculus
Source: Enrichr library MGI Mammalian Phenotype 2017
Set type: genes associated with a phenotype

Genes (27):
Nr6a1, Nup133, Fgf8, Ldb1, Plpp3, Zic3, Zbtb17, Nckap1, Fgfr1, Supt20, Hira, Crb2, Lefty2, Vangl2, Map4k4, Hhex, Axin2, Dact1, Rps6ka6, Prkar1a, Ugdh, Nsd1, Epb41l5, Acvr1, Mixl1,
Amn, Mesp1

Gene set: MP:0002231 abnormal primitive streak morphology
